# 15482854-Table2

Organism: Homo sapiens
Source: Harmonizome dataset GeneSigDB Published Gene Signatures
Set type: PubMedID
Association: gene-PubMedID associations by PubMedID of publication reporting gene signature
Measurement: association by data aggregation

Genes (44):
- ALDH9A1 (aldehyde dehydrogenase 9 family member A1)
- APRT (adenine phosphoribosyltransferase)
- B3GNT1
- BAK1 (BCL2 antagonist/killer 1)
- BCL6 (BCL6 transcription repressor)
- CCL22 (C-C motif chemokine ligand 22)
- CCL3 (C-C motif chemokine ligand 3)
- CCL4 (C-C motif chemokine ligand 4)
- CCR7 (C-C motif chemokine receptor 7)
- CD37 (CD37 molecule)
- CD40 (CD40 molecule)
- CIAO1 (cytosolic iron-sulfur assembly component 1)
- CLCN7 (Cl-/H+ antiporter 7)
- CLK2 (CDC like kinase 2)
- CXCR4 (C-X-C motif chemokine receptor 4)
- CXCR5 (C-X-C motif chemokine receptor 5)
- DNAJC4 (DnaJ heat shock protein family (Hsp40) member C4)
- DUSP2 (dual specificity phosphatase 2)
- FCER2 (Fc epsilon receptor II)
- FOXK1 (forkhead box K1)
- HELZ (helicase with zinc finger)
- ICAM1 (intercellular adhesion molecule 1)
- IL3 (interleukin 3)
- IL6 (interleukin 6)
- IRF9 (interferon regulatory factor 9)
- ISG15 (ISG15 ubiquitin like modifier)
- JUNB (JunB proto-oncogene, AP-1 transcription factor subunit)
- MAP2K1 (mitogen-activated protein kinase kinase 1)
- MAP2K2 (mitogen-activated protein kinase kinase 2)
- MAP2K6 (mitogen-activated protein kinase kinase 6)
- NOTCH1 (notch receptor 1)
- NR4A1 (nuclear receptor subfamily 4 group A member 1)
- PBX1 (PBX homeobox 1)
- PDGFB (platelet derived growth factor subunit B)
- PDGFRL (platelet derived growth factor receptor like)
- RELA (RELA proto-oncogene, NF-kB subunit)
- RELB (RELB proto-oncogene, NF-kB subunit)
- SGK1 (serum/glucocorticoid regulated kinase 1)
- SOCS1 (suppressor of cytokine signaling 1)
- SPIB (Spi-B transcription factor)
- SRC (SRC proto-oncogene, non-receptor tyrosine kinase)
- TF (transferrin)
- TNFSF8 (TNF superfamily member 8)
- TYK2 (tyrosine kinase 2)

Study: PMID:15482854
Link: http://genesigdb.org/genesigdb/signaturedetail.jsp?signatureId=15482854-Table2
